Organism: Homo sapiens
Source: DisGeNET, all sources
Class: Disease or Syndrome

Score below 0.1, mostly text-mined (8):
MTOR, GFAP, IL6, IL6ST, GNE, TSC1, LRPPRC, LINGO1

Disease: Focal cortical dysplasia type IIb
UMLS: C4478701
